# psoriasis

Organism: Rattus norvegicus
Source: Alliance of Genome Resources disease annotations
Evidence codes: IEA electronic annotation

A skin disease that is characterized by patches of thick red skin and silvery scales.

Associated genes (92):
- Adrb2 (adrenoceptor beta 2): implicated via orthology, IEA based on ADRB2 (Hsa) | marker via orthology, IEA based on ADRB2 (Hsa)
- Ager (advanced glycosylation end product-specific receptor): implicated via orthology, IEA based on AGER (Hsa)
- Alb (albumin): implicated via orthology, IEA based on ALB (Hsa)
- Alox12 (arachidonate 12-lipoxygenase, 12S type): marker via orthology, IEA based on ALOX12 (Hsa)
- Anxa1 (annexin A1): marker via orthology, IEA based on ANXA1 (Hsa)
- Apoe (apolipoprotein E): implicated via orthology, IEA based on APOE (Hsa)
- Arpc4 (actin related protein 2/3 complex, subunit 4): implicated via orthology, IEA based on Arpc4 (Mmu)
- Bank1 (B-cell scaffold protein with ankyrin repeats 1): implicated via orthology, IEA based on BANK1 (Hsa)
- C2 (complement C2): implicated via orthology, IEA based on C2 (Hsa)
- Cadm2 (cell adhesion molecule 2): implicated via orthology, IEA based on CADM2 (Hsa)
- Cast (calpastatin): implicated via orthology, IEA based on CAST (Hsa)
- Cat (catalase): marker via orthology, IEA based on CAT (Hsa)
- Cav1 (caveolin 1): marker via orthology, IEA based on CAV1 (Hsa)
- Ccl20 (C-C motif chemokine ligand 20): marker via orthology, IEA based on CCL20 (Hsa)
- Ccr2 (C-C motif chemokine receptor 2): marker via orthology, IEA based on CCR2 (Hsa)
- Ccr5 (C-C motif chemokine receptor 5): marker via orthology, IEA based on CCR5 (Hsa)
- Ccr6 (C-C motif chemokine receptor 6): marker via orthology, IEA based on CCR6 (Hsa)
- Cd40 (CD40 molecule): implicated via orthology, IEA based on CD40 (Hsa)
- Cdkn1a (cyclin-dependent kinase inhibitor 1A): marker via orthology, IEA based on CDKN1A (Hsa)
- Cfb (complement factor B): implicated via orthology, IEA based on C2 (Hsa), CFB (Hsa)
- Cfh (complement factor H): marker via orthology, IEA based on CFH (Hsa)
- Cfi (complement factor I): marker via orthology, IEA based on CFI (Hsa)
- Clu (clusterin): marker via orthology, IEA based on CLU (Hsa)
- Comt (catechol-O-methyltransferase): implicated via orthology, IEA based on COMT (Hsa)
- Crp (C-reactive protein): marker via orthology, IEA based on CRP (Hsa)
- Ctla4 (cytotoxic T-lymphocyte-associated protein 4): implicated via orthology, IEA based on CTLA4 (Hsa)
- Cx3cr1 (C-X3-C motif chemokine receptor 1): implicated via orthology, IEA based on CX3CR1 (Hsa)
- Cyp1a1 (cytochrome P450, family 1, subfamily a, polypeptide 1): implicated via orthology, IEA based on CYP1A1 (Hsa)
- Dusp1 (dual specificity phosphatase 1): marker via orthology, IEA based on DUSP1 (Hsa)
- Eln (elastin): marker via orthology, IEA based on ELN (Hsa)
- Epas1 (endothelial PAS domain protein 1): marker via orthology, IEA based on EPAS1 (Hsa)
- Fabp5 (fatty acid binding protein 5): marker via orthology, IEA based on FABP5 (Hsa)
- Fabp5-ps3 (fatty acid binding protein 5, pseudogene 3): marker via orthology, IEA based on FABP5 (Hsa)
- Fcgr2a (Fc gamma receptor 2A): marker via orthology, IEA based on FCGR2A (Hsa)
- Fcgr2al1 (Fc gamma receptor 2A like 1): marker via orthology, IEA based on FCGR2A (Hsa)
- Flt1 (Fms related receptor tyrosine kinase 1): marker via orthology, IEA based on FLT1 (Hsa)
- Gba1 (glucosylceramidase beta 1): marker via orthology, IEA based on GBA1 (Hsa)
- Gstk1 (glutathione S-transferase kappa 1): marker via orthology, IEA based on GSTK1 (Hsa)
- Gstm1 (glutathione S-transferase mu 1): marker via orthology, IEA based on GSTM1 (Hsa)
- Gstm2 (glutathione S-transferase mu 2): marker via orthology, IEA based on GSTM1 (Hsa)
- Gstp1 (glutathione S-transferase pi 1): marker via orthology, IEA based on GSTP1 (Hsa)
- Gstt1 (glutathione S-transferase theta 1): marker via orthology, IEA based on GSTT1 (Hsa)
- Hif1a (hypoxia inducible factor 1 subunit alpha): marker via orthology, IEA based on HIF1A (Hsa)
- Icam1 (intercellular adhesion molecule 1): implicated via orthology, IEA based on ICAM1 (Hsa) | marker via orthology, IEA based on ICAM1 (Hsa)
- Igf1 (insulin-like growth factor 1): marker via orthology, IEA based on IGF1 (Hsa)
- Il10 (interleukin 10): implicated via orthology, IEA based on IL10 (Hsa)
- Il13 (interleukin 13): implicated via orthology, IEA based on IL13 (Hsa)
- Il13ra1 (interleukin 13 receptor subunit alpha 1): marker via orthology, IEA based on IL13RA1 (Hsa)
- Il13ra1-ps1 (interleukin 13 receptor subunit alpha 1, pseudogene 1): marker via orthology, IEA based on IL13RA1 (Hsa)
- Il17a (interleukin 17A): implicated via orthology, IEA based on IL17A (Hsa)
- Il18 (interleukin 18): marker via orthology, IEA based on IL18 (Hsa)
- Il2 (interleukin 2): marker via orthology, IEA based on IL2 (Hsa)
- Il20 (interleukin 20): implicated via orthology, IEA based on IL20 (Hsa)
- Il23r (interleukin 23 receptor): implicated via orthology, IEA based on IL23R (Hsa)
- Il25 (interleukin 25): marker via orthology, IEA based on IL25 (Hsa)
- Il3 (interleukin 3): marker via orthology, IEA based on IL3 (Hsa)
- Il4 (interleukin 4): marker via orthology, IEA based on IL4 (Hsa)
- Irak1 (interleukin-1 receptor-associated kinase 1): marker via orthology, IEA based on IRAK1 (Hsa)
- Itgb1 (integrin subunit beta 1): implicated via orthology, IEA based on ITGB1 (Hsa)
- Itgb2 (integrin subunit beta 2): implicated via orthology, IEA based on Itgb2 (Mmu)
- Kdr (kinase insert domain receptor): marker via orthology, IEA based on KDR (Hsa)
- LOC120101547 (fatty acid-binding protein 5-like): marker via orthology, IEA based on FABP5 (Hsa)
- Lta (lymphotoxin alpha): implicated via orthology, IEA based on LTA (Hsa)
- Mbl2 (mannose binding lectin 2): implicated via orthology, IEA based on MBL2 (Hsa)
- Mki67 (marker of proliferation Ki-67): marker via orthology, IEA based on MKI67 (Hsa)
- Nampt (nicotinamide phosphoribosyltransferase): marker via orthology, IEA based on NAMPT (Hsa)
- Nat1 (N-acetyltransferase 1): implicated via orthology, IEA based on NAT2 (Hsa)
- Nat2 (N-acetyltransferase 2): implicated via orthology, IEA based on NAT2 (Hsa)
- Nat3 (N-acetyltransferase 3): implicated via orthology, IEA based on NAT2 (Hsa)
- Ppard (peroxisome proliferator-activated receptor delta): implicated via orthology, IEA based on PPARD (Hsa)
- Psmb9 (proteasome 20S subunit beta 9): implicated via orthology, IEA based on PSMB9 (Hsa)
- Ptpn22 (protein tyrosine phosphatase, non-receptor type 22): implicated via orthology, IEA based on PTPN22 (Hsa)
- Rbp4 (retinol binding protein 4): marker via orthology, IEA based on RBP4 (Hsa)
- RT1-B (RT1 class II, locus B): implicated via orthology, IEA based on HLA-DQB1 (Hsa)
- RT1-Ba (RT1 class II, locus Ba): implicated via orthology, IEA based on HLA-DQA1 (Hsa)
- RT1-Bb (RT1 class II, locus Bb): implicated via orthology, IEA based on HLA-DQB1 (Hsa)
- S100a7a (S100 calcium binding protein A7A): implicated via orthology, IEA based on S100a7a (Mmu)
- Sod2 (superoxide dismutase 2): marker via orthology, IEA based on SOD2 (Hsa)
- Sptlc2 (serine palmitoyltransferase, long chain base subunit 2): implicated via orthology, IEA based on Sptlc2 (Mmu)
- Stat3 (signal transducer and activator of transcription 3): implicated via orthology, IEA based on STAT3 (Hsa), Stat3 (Mmu)
- Stat4 (signal transducer and activator of transcription 4): implicated via orthology, IEA based on STAT4 (Hsa)
- Tap1 (transporter 1, ATP binding cassette subfamily B member): implicated via orthology, IEA based on TAP1 (Hsa)
- Tap2 (transporter 2, ATP binding cassette subfamily B member): implicated via orthology, IEA based on TAP2 (Hsa)
- Tgfb1 (transforming growth factor, beta 1): implicated via orthology, IEA based on TGFB1 (Hsa) | marker via orthology, IEA based on TGFB1 (Hsa)
- Tlr2 (toll-like receptor 2): marker via orthology, IEA based on TLR2 (Hsa)
- Tlr4 (toll-like receptor 4): marker via orthology, IEA based on TLR4 (Hsa)
- Tnf (tumor necrosis factor): implicated via orthology, IEA based on TNF (Hsa)
- Tnfrsf1a (TNF receptor superfamily member 1A): marker via orthology, IEA based on TNFRSF1A (Hsa)
- Tnfrsf1b (TNF receptor superfamily member 1B): implicated via orthology, IEA based on tnfrsf1b (Dre)
- Ttc7a (tetratricopeptide repeat domain 7A): implicated via orthology, IEA based on Ttc7 (Mmu)
- Vdr (vitamin D receptor): implicated via orthology, IEA based on VDR (Hsa)
- Vegfa (vascular endothelial growth factor A): marker via orthology, IEA based on VEGFA (Hsa) | implicated via orthology, IEA based on Vegfa (Mmu); IEA based on VEGFA (Hsa)

Further genes annotated to more specific terms (20):
Ap1s3, Card14, Ccl4, H2-m10.6l, Il36rn, Mmp1, Mmp1b, Mmp3, Pecam1, RT1-A1, RT1-A2, RT1-CE1, RT1-CE11, RT1-CE14, RT1-CE16, RT1-CE2, RT1-M10-ps4, RT1-M2, RT1-S3, Traf3ip2

Identifier: DOID:8893
Synonyms: palmoplantaris pustulosis; PALMOPLANTAR PUSTULOSIS; Psoriases; pustular psoriasis 2; pustular psoriasis of palms and soles; pustulosis of palms and soles
Parent terms: is a autoimmune disease of skin and connective tissue; is a primary immunodeficiency disease; is a Papulosquamous Skin Diseases
Child terms with annotated genes: pustular psoriasis 14 (1); psoriasis 2 (1); psoriasis 7 (1); psoriasis 15 (1); psoriasis 1 (11); psoriasis 13 (1); pustulosis of palm and sole (2); psoriatic arthritis (15)
